CORO6 (Homo sapiens): relations recorded in MSigDB transcription factor motif sets

CORO6 has its expression controlled by AR; ATF1; ATF3; CREB1; ELK1; GCM1; HOXA4; MAFG; MEF2A; PAX4; PPARA; RFX1; TEAD1; TFCP2; VSX1; ZIC2.